Disease: eosinophilic gastroenteritis
Species: Rattus norvegicus
Database: Rat Genome Database disease ontology annotations
Identifier: DOID:4031
Synonyms: Eosinophilic enteritis; Eosinophilic Enteropathy; Eosinophilic gastroenteropathy
Parent terms: is a gastroenteritis; is a gastritis; is a Eosinophilia; is a Enteritis
Evidence codes: ISO sequence orthology

Genes annotated directly (6):
- Fgfr2 (fibroblast growth factor receptor 2): ISO from ClinVar PMID:25741868
- Afg3l2 (AFG3 like matrix AAA peptidase subunit 2): ISO from ClinVar PMID:25741868
- Osmr (oncostatin M receptor): ISO from ClinVar PMID:25741868
- Ccl26 (C-C motif chemokine ligand 26): ISO PMID:25234644
- Il5 (interleukin 5): ISO PMID:8608886
- Sin3a (SIN3 transcription regulator family member A): ISO from ClinVar
